microRNA set: ABI3
Species: Homo sapiens
Database: miEAA, miRTarBase mature

microRNAs (1):
hsa-miR-744-5p
